GO0006091 generation of precursor metabolites and energy
Homo sapiens, miEAA, miRWalk GO mature

microRNAs (67):
hsa-miR-193a-5p hsa-miR-34a-5p hsa-miR-373-3p hsa-miR-501-3p hsa-miR-148b-3p hsa-miR-125a-5p hsa-miR-375-3p hsa-miR-26b-5p hsa-miR-18a-3p hsa-miR-98-5p hsa-miR-425-5p hsa-miR-324-5p hsa-miR-92b-5p hsa-miR-17-5p hsa-miR-455-3p hsa-miR-106b-5p hsa-miR-615-3p hsa-miR-500a-3p hsa-let-7e-5p hsa-miR-125b-5p hsa-miR-331-3p hsa-miR-484 hsa-miR-92a-3p hsa-miR-151a-5p hsa-miR-877-5p
hsa-miR-320b hsa-miR-186-5p hsa-miR-339-3p hsa-miR-92b-3p hsa-miR-103a-3p hsa-miR-30b-5p hsa-miR-138-5p hsa-miR-106b-3p hsa-miR-744-5p hsa-miR-148a-3p hsa-miR-124-3p hsa-miR-361-5p hsa-miR-652-3p hsa-miR-101-3p hsa-miR-335-5p hsa-miR-324-3p hsa-miR-193b-3p hsa-miR-320a-3p hsa-miR-1226-3p hsa-miR-15a-5p hsa-miR-1301-3p hsa-miR-24-3p hsa-miR-93-5p hsa-miR-423-5p hsa-miR-183-5p
hsa-miR-769-3p hsa-miR-503-5p hsa-miR-122-5p hsa-miR-30a-5p hsa-let-7b-5p hsa-miR-221-3p hsa-miR-33a-5p hsa-miR-106a-5p hsa-miR-149-5p hsa-miR-25-3p hsa-miR-1-3p hsa-let-7f-5p hsa-miR-488-3p hsa-miR-16-5p hsa-miR-421 hsa-miR-629-3p hsa-miR-1260b
